Organism: Mus musculus
Source: miEAA, GO Annotations indirect mature

microRNAs (1):
- mmu-miR-694

microRNA set: regulation of cristae formation (GO:1903850)
